spondylometaphyseal dysplasia Megarbane-Dagher-Melike type
Homo sapiens, Rat Genome Database disease ontology annotations

A spondylometaphyseal dysplasia that has material basis in homozygous or compound heterozygous mutation in the PAM16 gene on chromosome 16p13.3.

Identifier: DOID:0112304
Synonyms: Chondrodysplasia, Megarbane-Dagher-Melki Type; Megarbane-Dagher-Melike type chondrodysplasia; Megarbane-Dagher-Melki type of spondylometaphyseal dysplasia; PAM16-RELATED CONDITION; SMDMDM; spondylometaphyseal dysplasia, Megarbane-Dagher-Melki type
Parent terms: is a autosomal recessive disease; is a spondylometaphyseal dysplasia; is a Facies; is a Multiple Abnormalities; is a Dwarfism; is a Developmental Disabilities
Evidence codes: IAGP association of genotype and phenotype

Genes annotated directly (1):
- PAM16 (presequence translocase associated motor 16): IAGP from OMIM
